Organism: Rattus norvegicus
Source: Alliance of Genome Resources disease annotations
Evidence codes: IEA electronic annotation

Associated genes (5):
- Bhlha9 (basic helix-loop-helix family, member a9): implicated via orthology, IEA based on BHLHA9 (Hsa)
- Gli3 (GLI family zinc finger 3): implicated via orthology, IEA based on GLI3 (Hsa)
- Irf6 (interferon regulatory factor 6): implicated via orthology, IEA based on IRF6 (Hsa)
- Nog (noggin): implicated via orthology, IEA based on NOG (Hsa)
- Smo (smoothened, frizzled class receptor): implicated via orthology, IEA based on SMO (Hsa)

Further genes annotated to more specific terms (32):
Cacna1d Fras1 Hoxd13 Fgfr1 Frem2 Grip1 Nedd4l Shh Cacna1f Cacna1s Lmbr1 Twist1 Lrp4 Fgfr2 Cacna1c Ccnq Frem3 Fgfr3 Fgf10 Ckap2l Twist2 Chuk Fgf16 Ripk4 Frem1
Nectin1 Ihh Megf8 Gja1 Sost Rab23 Wdpcp

Disease: syndactyly
A synostosis that results in the fusion of two or more digits.
Identifier: DOID:11193
Synonyms: polysyndactyly; symphalangism; symphalangy; syndactylia; syndactylias; webbing of digits
Parent terms: is a synostosis; is a Congenital Limb Deformities
Child terms with annotated genes: brachydactyly-syndactyly syndrome (1); tarsal-carpal coalition syndrome (1); popliteal pterygium syndrome (3); Timothy syndrome (4); synpolydactyly (1); sclerosteosis (2); oculodentodigital dysplasia (1); cleft lip-palate-ectodermal dysplasia syndrome (1); periventricular nodular heterotopia 7 (1); orofacial cleft 7 (1); LADD syndrome (3); Fraser syndrome (5); Cenani-Lenz syndactyly syndrome (1); congenital heart defects, hamartomas of tongue, and polysyndactyly (1); syndactyly type 8 (1); syndactyly type 1 (1); syndactyly type 3 (1); syndactyly type 4 (2); syndactyly type 5 (1); syndactyly-telecanthus-anogenital and renal malformations syndrome (1); Filippi syndrome (1); acrocephalosyndactylia (7)
